Disease: GAND syndrome
Species: Mus musculus
Database: Alliance of Genome Resources disease annotations
Description: An autosomal dominant intellectual developmental disorder that is characterized by global developmental delay apparent from infancy, with motor delay and moderate to severely impaired intellectual development and that has material basis in an autosomal dominant mutation of the GATAD2B gene on chromosome 1q21.3.
Identifier: DOID:0070048
Synonyms: autosomal dominant intellectual developmental disorder 18; autosomal dominant mental retardation 18; autosomal dominant non-syndromic intellectual disability 18; GAND; MRD18; SEVERE INTELLECTUAL DISABILITY-POOR LANGUAGE-STRABISMUS-GRIMACING FACE-LONG FINGERS SYNDROME
Parent terms: is a autosomal dominant intellectual developmental disorder
Evidence codes: IEA electronic annotation; TAS traceable author statement

Associated genes (1):
- Gatad2b (GATA zinc finger domain containing 2B): implicated via orthology, IEA based on GATAD2B (Hsa) | implicated, TAS (Gatad2b<tm1a(EUCOMM)Hmgu>) PMID:38238293
